Curated Gene Ontology annotations of one organism
Evidence codes: EXP inferred from experiment; IDA direct assay; ISS sequence or structural similarity

carbohydrate metabolic process (biological process, GO:0005975)
- ARD (D-arabinitol 2-dehydrogenase [ribulose-forming]): involved in, IDA PMID:8250887

fatty acid metabolic process (biological process, GO:0006631)
- ETR2 (Enoyl-[acyl-carrier-protein] reductase 2, mitochondrial): involved in, IDA PMID:12890667
- ETR1 (Enoyl-[acyl-carrier-protein] reductase 1, mitochondrial): involved in, IDA PMID:12890667

endoplasmic reticulum membrane (cellular component, GO:0005789)
- GUP1 (Membrane-bound O-acyltransferase GUP1): located in, ISS

glyoxysome (cellular component, GO:0009514)
- ICL1 (Isocitrate lyase): located in, ISS

mitochondrial membrane (cellular component, GO:0031966)
- GUP1: located in, ISS

mitochondrion (cellular component, GO:0005739)
- ETR1: located in, EXP PMID:11509667

peroxisomal matrix (cellular component, GO:0005782)
- POX9 (Peroxisomal catalase): located in, ISS

plasma membrane (cellular component, GO:0005886)
- GUP1: located in, ISS

vacuolar membrane (cellular component, GO:0005774)
- VMA3 (V-type proton ATPase subunit c): located in, ISS
- VMA1 (V-type proton ATPase catalytic subunit A): located in, ISS
- VMA2 (V-type proton ATPase subunit B): located in, ISS

vacuolar proton-transporting V-type ATPase, V1 domain (cellular component, GO:0000221)
- VMA1: part of, ISS
- VMA2: part of, ISS

D-arabinitol 2-dehydrogenase activity (molecular function, GO:0047038)
- ARD: enables, EXP PMID:7698655; enables, IDA PMID:8250887

enoyl-[acyl-carrier-protein] reductase (NADPH) activity (molecular function, GO:0141148)
- ETR2: enables, EXP PMID:12890667

isocitrate lyase activity (molecular function, GO:0004451)
- ICL1: enables, ISS

methylisocitrate lyase activity (molecular function, GO:0046421)
- ICL1: enables, ISS

trans-2-enoyl-CoA reductase (NADPH) activity (molecular function, GO:0019166)
- ETR2: enables, IDA PMID:12890667
- ETR1: enables, IDA PMID:12890667

Organism: Candida tropicalis
